West Nile viral infection
Homo sapiens, Enrichr library DisGeNET

Set type: genes associated with a disease
Resource: https://www.disgenet.org

Genes (71):
- ATF6 (activating transcription factor 6)
- ATG5 (autophagy related 5)
- BRD2 (bromodomain containing 2)
- CASP3 (caspase 3)
- CASP8 (caspase 8)
- CASP9 (caspase 9)
- CBLL1 (Cbl proto-oncogene like 1)
- CCL5 (C-C motif chemokine ligand 5)
- CCR2 (C-C motif chemokine receptor 2)
- CCR5 (C-C motif chemokine receptor 5)
- CD14 (CD14 molecule)
- CD40LG (CD40 ligand)
- CSF2 (colony stimulating factor 2)
- DOCK11 (dedicator of cytokinesis 11)
- ELF4 (E74 like ETS transcription factor 4)
- ERVK-20 (endogenous retrovirus group K member 20)
- ERVW-1 (endogenous retrovirus group W member 1, envelope)
- FBXW7 (F-box and WD repeat domain containing 7)
- FRMD7 (FERM domain containing 7)
- GAD2 (glutamate decarboxylase 2)
- GBA1 (glucosylceramidase beta 1)
- GBA3 (glucosylceramidase beta 3 (gene/pseudogene))
- GLS (glutaminase)
- HAVCR2 (hepatitis A virus cellular receptor 2)
- HLA-A (major histocompatibility complex, class I, A)
- HLA-B (major histocompatibility complex, class I, B)
- IFIT2 (interferon induced protein with tetratricopeptide repeats 2)
- IFNA1 (interferon alpha 1)
- IFNA13 (interferon alpha 13)
- IFNAR1 (interferon alpha and beta receptor subunit 1)
- IFNB1 (interferon beta 1)
- IFNL1 (interferon lambda 1)
- IL10 (interleukin 10)
- IL1A (interleukin 1 alpha)
- IL1B (interleukin 1 beta)
- IRF3 (interferon regulatory factor 3)
- IRF7 (interferon regulatory factor 7)
- IVNS1ABP (influenza virus NS1A binding protein)
- LAMC2 (laminin subunit gamma 2)
- LRRFIP1 (LRR binding FLII interacting protein 1)
- MIF (macrophage migration inhibitory factor)
- MIR125A (microRNA 125a)
- MIR449C (microRNA 449c)
- MMP9 (matrix metallopeptidase 9)
- MX1 (MX dynamin like GTPase 1)
- NLRP3 (NLR family pyrin domain containing 3)
- OAS1 (2'-5'-oligoadenylate synthetase 1)
- PLAAT4 (phospholipase A and acyltransferase 4)
- PSMB9 (proteasome 20S subunit beta 9)
- PTPN11 (protein tyrosine phosphatase non-receptor type 11)
- PTX3 (pentraxin 3)
- RAF1 (Raf-1 proto-oncogene, serine/threonine kinase)
- RB1 (RB transcriptional corepressor 1)
- RIGI (RNA sensor RIG-I)
- RNASEL (ribonuclease L)
- ROBO3 (roundabout guidance receptor 3)
- RSAD2 (radical S-adenosyl methionine domain containing 2)
- SCT (secretin)
- SEC14L2 (SEC14 like lipid binding 2)
- SETX (senataxin)
- SLC16A3 (solute carrier family 16 member 3)
- SLC16A4 (solute carrier family 16 member 4)
- SMOC1 (SPARC related modular calcium binding 1)
- SOCS3 (suppressor of cytokine signaling 3)
- STAT1 (signal transducer and activator of transcription 1)
- TAP1 (transporter 1, ATP binding cassette subfamily B member)
- TNF (tumor necrosis factor)
- TNFRSF1A (TNF receptor superfamily member 1A)
- TRAIP (TRAF interacting protein)
- XBP1 (X-box binding protein 1)
- ZMYND10 (zinc finger MYND-type containing 10)
